# Microglial cell, Ventral posterior hypothalamus (VPH)

Organism: Mus musculus
Source: CellMarker 2.0
Tissue: Ventral posterior hypothalamus (VPH)
Condition: normal

Marker genes (1):
- Tmem119 (transmembrane protein 119): experiment (PMID 33119507)

Cell Ontology: CL:0000129
Papers: Cellular taxonomy and spatial organization of the murine ventral posterior hypothalamus. eLife 2020 (PMID 33119507)
